Organism: Drosophila melanogaster
Source: ChIP-Atlas target genes
Method: ChIP-seq peaks within 5 kb of the transcription start site, averaged over public experiments; at most 1,000 genes are listed

Genes ranked by mean peak score (1000):
Dfd, Abd-B, lbe, cad, grn, opa, unc-4, CG10616, eyg, CG32102, Vsx2, abd-A, bi, oc, Nmda1, AspRS, ap, vg, ORY, Vsx1, otp, Doc1, cnc, fzo, toy,
C15, exex, CG43880, Antp, Doc2, H15, erm, Doc3, CG5194, Der-1, CG8026, unpg, CG45085, elB, mid, srp, noc, tup, dhd, CG4198, CG15930, snf, Cdk7, CG17764, TrxT,
tin, mod(mdg4), VhaM9.7-d, Sp1, CG4020, CG12236, pnr, Tango8, TER94, ems, CG14659, CG14658, CG14762, Ids, CG12012, SoYb, Ndf, CG31875, Ythdc1, CG12010, Dr, Drs, sr, CG34253, zfh1,
slp1, inv, rib, CG34232, CG5500, CG13177, ro, T48, SmD3, Oda, Ptx1, B-H1, Pomp, mIF2, caup, Zn72D, Taf4, kl-5, corto, bs, Dll, Gug, CG6983, CG42851, sens-2,
L, Gad1, CG14989, slp2, Lim1, eve, drm, Poxm, en, wg, Sas10, sim, wbl, CG33454, CG33453, Pfrx, CG14200, pcm, ksh, ND-18, CG12204, Eip75B, CG14990, mts, Rack1,
beat-Ia, stc, ptc, CG15269, Optix, tey, dachs, D, CG43796, CheA29a, Awh, CheB93b, CheB93a, pyx, CG33229, so, yps, Lsp2, Ir68b, CG34241, CG11560, CG7907, SoxN, SNF4Agamma, CG31279, fl(2)d,
CG13339, CG6329, Fntb, Sox21b, CG6465, spen, CG3436, Phyhd1, ey, toc, CG15696, CG33635, kra, SecS, RpS30, CG14881, mRpS33, twi, CG42741, croc, Gsc, CG3407, gsb-n, Eglp2, Clamp,
slou, PpD6, pyr, zen2, pb, slbo, Clc, CG6951, CG17233, HGTX, vvl, mRpS16, cg, ReepB, CG18324, btd, fs(1)h, mys, nub, Ugt316A1, Sfxn2, sing, CG13010, Septin4, Axs,
pzg, CG12974, ppl, Pep, CG43085, Rtnl1, srl, eIF3a, CG1074, trh, Lipt2, CG14650, Hrb87F, B52, kis, fkh, Eglp4, Eaat2, disco-r, Rpp30, coil, Socs44A, Pbp49, Pabp2, CG42516,
Cpsf6, Sema1b, CG43059, CG32295, Drgx, Obp44a, NAT1, bon, Srp72, Septin2, Pus1, inc, HPS4, CG42562, CG42561, Rbp4, Dus1, Capr, GNBP2, GNBP1, CG18467, l(3)L1231, Hexim, CG3505, CG43439,
CG32388, Spn, gsb, Socs36E, CG5783, CG17681, CG15155, Not1, Nt5c, Pitslre, CG4186, CG4074, CG4042, sta, rush, InR, bin, sqd, rin, dysf, Fpgs1, CG1463, psq, CG11085, CG43389,
trbd, dmt, Ama, mRpL13, CG10602, okr, lab, Chd1, phtf, hlk, Bem46, LanB2, lbl, Cipc, Scr, mew, comt, CG15742, Mccc2, Hmx, Ir48c, ss, Csk, Pcyt2, al,
ths, Elp1, CG12078, Pex10, CG12099, bap, CG11357, Fer2LCH, Fer1HCH, E5, CNBP, CG9849, GrlHz, Nab2, BRWD3, CG3788, E(Pc), ham, kn, CG42495, VhaPPA1-2, VhaPPA1-1, RpS5b, Nup93-2, CG3817,
CG33798, Agxt, HIPP1, CG3634, kuk, Keap1, Arp2, wdn, CheB98a, Prp39, GckIII, pkm, CG14340, CG3847, kdn, ND-B16.6, cype, TotM, CG14022, PolrMT, CG14339, Noa36, Hrb98DE, CG14082, scramb1,
fd102C, disco, nod, CG11396, e(y)2, CG11695, CG42540, CG8861, CG12951, CG16749, Ncoa6, Rlb1, Ras85D, fd96Ca, Six4, nSMase, hob, eIF1, RpL28, Larp4B, Unr, CG33777, CG8157, CtBP, t-cup,
CG8031, CG11656, mirr, CG11294, Dh44, Hr51, Scm, Uch-L5, Jarid2, bun, CG8160, rump, CycT, CG42694, toe, eRF3, SC35, da, mRpS7, Cdk1, salm, Tmep, odd, eEF1alpha1, ERp60,
lap, CG10055, Lam, Hel25E, CG7879, CG14015, Oscillin, Rm62, CG3358, rno, mri, CG12003, Cyp1, lace, CG9917, CG32579, NitFhit, CG5435, CG10280, CG3558, CG1416, CG3650, dom, CG30394, sip3,
faf, CG2126, Tmem214, CG14589, CG33655, ZnT86D, step, sbb, Tsp68C, Hml, CG8750, ph-d, CG8757, osa, Pxt, dpr2, OdsH, velo, CG11779, PolD1, CG17028, Rbf, CG16989, CG17027, TfAP-2,
brm, Arl1, Map205, mab-21, Wnt10, retn, Cbl, CG32354, Ost48, His3.3B, Dlip1, NdufA3, KP78b, KP78a, CrebB, dikar, ec, HmgD, Sulf1, pad, SF2, dve, ome, IA-2, CG43121,
Nos, Fen1, Porin2, bor, asun, knrl, CG4914, CG6700, CG17140, Rpn8, CG13231, CG12391, CG32445, CG32444, dx, RpL7A, CG17139, Slik, Rh5, Obp99c, dmrt99B, D2hgdh, Taz, ox, mRpL18,
Nacalpha, Dgkepsilon, Galphaq, CG45086, RpS2, CG13230, CG6689, Phax, Mys45A, Su(var)2-10, CG4022, Cpsf5, ph-p, Eaf6, Dph1, Dnai2, vas, solo, TfIIS, Dek, nito, Septin5, CG2915, CG14763, CG14135,
bdg, ck, CG33679, sced, hth, RasGAP1, Diap2, wdb, pins, Ype, Tim9a, Rbp1-like, CG1662, bug, Plp, cu, CG12374, MTA1-like, pdm2, CG44403, Sec23, RpS25, CG4820, Opbp, Pcf11,
Cyp6a22, CG34159, Cyp6a17, Sox15, inaD, gl, Tis11, Nup43, fus, geminin, Vha55, Snx3, Not10, RpL7, Ripalpha, CG32264, Sur, Cyp6a23, mtDNA-helicase, Ppa, Pen, Cpr31A, glo, Kyat, COX5A,
CheB38a, Spn31A, Tctp, SdhC, lwr, nAChRbeta3, Spp, CheB38c, CG9331, Bka, CheB38b, Dpck, byn, MFS10, CG32638, CG15717, hkb, Mlf, CG10809, CG4332, CG4318, SdhAL, Tailor, CG15529, alphaTub84B,
Or71a, CG31321, CG12096, Bap60, Agpat3, Pldn, su(Hw), Polr2I, eya, Usp5, BtbVII, AdoR, par-1, mei-W68, lobo, roq, Rpp21, Cdc45, CG14630, Agpat4, CG16779, RhoL, betaTub56D, CG7744, CG5273,
CG5254, phu, CycB, Alg2, CG13653, CG7695, CG14304, stl, SkpA, Hmt4-20, Ccs, ci, rn, N, PGRP-LC, bbx, PGRP-LA, MESK2, dmpd, CG18622, Nsun5, CG42359, MED1, ORMDL, CG10029,
rdgC, blw, CG42260, Strn-Mlck, woc, Hsp60A, slgA, sqz, CG14262, CG14260, CG42340, CG3918, CG3342, CG2059, Cpr76Bc, Cpr76Bb, Cpr76Ba, pre-mod(mdg4)-O, pre-mod(mdg4)-N, pre-mod(mdg4)-AA, unc-119, prd, cwo, CG1677, Egfr,
Mur11Da, CG15721, CG6693, bab2, Edg84A, Ccp84Ag, Adk3, CG34219, CG8252, noi, Vha26, PolZ2, CG2926, CG8366, CG30289, CycB3, amd, Lim3, nop5, x16, wrd, upd1, Prx5, Cbp20, CG7218,
CG7215, lin, Pgi, Snx27, ssh, mah, Nmnat, Hrb27C, CG32829, Gle1, CG8635, HmgZ, Pp1-87B, NANS, CG5245, Scgbeta, CG17202, Mapmodulin, Elk, hng1, Xpd, LSm1, Lmx1a, Sgt, BicD,
Pgd, cass, CG5641, Crk, CG31998, mago, Tmtc3, CG44666, CG43711, CG43710, CG32196, Isha, CG43709, RAF2, Ist1, Sbds, CG18599, CG4306, SCAP, CG14591, CG6454, CG5746, Mi-2, CG4328, Ctps,
Mtr3, AhcyL2, galectin, fws, Lamtor3, Rpn1, RpLP2, Prp3, CG31211, Fbw5, CG9147, Cad87A, beta3GalTII, Su(Tpl), Cln7, Smg5, Ance, fd96Cb, CG33096, CG33095, CG45071, pnt, chinmo, Ance-2, Eh,
lilli, CG10947, NTPase, B-H2, CG12054, l(3)mbn, bam, RpS27, Nup37, CG32266, COX7AL2, CG10874, CG10949, Arpc2, Pex7, CG13088, dsf, CG9016, RpLP1, CG13690, akirin, Sh3beta, Nup358, Arr2, CG43400,
salr, vib, CG2017, CG11703, CG17746, rogdi, P5cr-2, CG5966, ATPsynC, CG7724, dco, MED8, CG8929, TpnC73F, lark, eco, wrm2, wrm1, tant, Rubicon, Jon65Ai, CAH3, milt, PEK, Jhbp1,
Sox100B, Nepl8, Jupiter, RpL35A, POLDIP2, ct, CG6592, CG15561, dar1, Syp, CG14974, bab1, GstS1, Hers, GATAe, CG13930, RNaseX25, dac, Tpr2, CG32532, Srrm234, CG7974, bowl, ebi, AP-2alpha,
CG30456, RabX5, Psa, TrpRS-m, MED19, CG7430, CG5567, RpL23A, l(3)07882, SF1, alt, kcc, lola, px, CG7655, CG31360, CG31251, CG31249, CG31960, Su(z)2, slmo, IPIP, CG9135, CG34179, CG5577,
Nap1, CG13562, EloC, ara, CG6791, CG32814, CG3021, CG11638, CG13116, CG13323, CG31268, Sik2, CG4281, CG14054, CG5225, Hel89B, cue, CG17834, Dolk, mor, ben, cid, cbc, arr, Axn,
Ste12DOR, vnc, CG42455, Tango11, Tm1, CG30398, dbe, aru, PNUTS, CG6674, Zif, CG9727, Dronc, hppy, Jhbp2, CG12947, Tlk, Diap1, Gnf1, Xrp1, CG15550, CG15549, CG6685, CG18530, Ir48b,
Sox21a, Top1, pkaap, crp, CG17329, Imp, ssp7, CG15199, nsl1, Cdk4, CG14657, Tpc1, Leash, CG14696, RhoGEF2, wake, alpha-Man-Ia, lmgB, lmgA, Klp10A, CG44385, CDK2AP1, tkv, fd59A, CG30403,
c(3)G, Acyp2, Pmvk, CG34375, CG10472, Reck, CG13532, Fer1, CG13995, CG43897, CG6688, aqz, CG8369, CG18343, Rox8, CG5986, CG33144, Smyd4-4, SkpB, Pisd, thr, Ilp5, LSm7, BuGZ, Hen1,
ctrip, OSCP1, CG4766, Kr-h1, IscU, CG8379, CG6753, bb8, EcR, msl-1, CG10336, Atg6, fd3F, AGO1, zyd, VhaAC39-2, CG13829, inaE, CtsB, amrt, CG31493, RpS11, CG4537, CG34183

Factor: pho (pleiohomeotic)
